# Deadenylation-dependent mRNA decay

Organism: Homo sapiens
Source: Harmonizome dataset Reactome Pathways 2024
Set type: pathway
Association: protein-pathway associations from curated pathways
Measurement: association by literature curation

Genes (56):
CNOT1, CNOT10, CNOT11, CNOT12, CNOT2, CNOT3, CNOT4, CNOT6, CNOT6L, CNOT7, CNOT8, CNOT9, DCP1A, DCP1B, DCP2, DCPS, DDX6, DIS3, EDC3, EDC4, EIF4A1, EIF4A2, EIF4A3, EIF4B, EIF4E,
EIF4G1, EXOSC1, EXOSC2, EXOSC3, EXOSC4, EXOSC5, EXOSC6, EXOSC7, EXOSC8, EXOSC9, HBS1L, LSM1, LSM2, LSM3, LSM4, LSM5, LSM6, LSM7, NT5C3B, PABPC1, PAIP1, PAN2, PAN3, PARN, PATL1,
SKIC2, SKIC3, SKIC8, TUT4, TUT7, XRN1

Link: https://reactome.org/PathwayBrowser/#/R-HSA-429914
